# metanephric glomerulus development

Organism: Homo sapiens
Source: miEAA, miRPathDB GO Biological process mature

microRNAs (1):
hsa-miR-29b-3p
